galactolipid catabolic process
Bos taurus, Gene Ontology annotations

The chemical reactions and pathways resulting in the breakdown of galactolipids, any glycolipid containing one of more residues of galactose and/or N-acetylgalactosamine.

Identifier: GO:0019376
Synonyms: galactolipid breakdown; galactolipid catabolism; galactolipid degradation
Parent terms: is a galactolipid metabolic process; is a glycolipid catabolic process
Child terms with annotated genes: galactosylceramide catabolic process (1)
Aspect: biological process
Evidence codes: ISS sequence or structural similarity

Genes annotated directly (1):
- PNLIPRP2 (pancreatic lipase related protein 2): involved in, ISS

Further genes annotated to more specific terms (1):
- GALC (galactosylceramidase)
